G protein-coupled peptide receptor activity
Xenopus tropicalis, Gene Ontology annotations

Combining with a peptide and transmitting the signal across the membrane by activating an associated G-protein; promotes the exchange of GDP for GTP on the alpha subunit of a heterotrimeric G-protein complex.

Identifier: GO:0008528
Synonyms: G protein coupled peptide receptor activity; G-protein coupled peptide receptor activity; peptide receptor activity, G protein coupled; peptide receptor activity, G-protein coupled
Parent terms: is a peptide receptor activity; is a G protein-coupled receptor activity
Child terms with annotated genes: angiotensin receptor activity (4); urotensin II receptor activity (5); nociceptin receptor activity (1); proteinase-activated receptor activity (6); bradykinin receptor activity (1); endothelin receptor activity (3); glucagon receptor activity (3); melanocortin receptor activity (6); N-formyl peptide receptor activity (12); oxytocin receptor activity (1); vasopressin receptor activity (5); neuropeptide receptor activity (49); gastrin receptor activity (2); orexin receptor activity (1); G protein-coupled enkephalin receptor activity (1); dynorphin receptor activity (1); glucagon-like peptide 1 receptor activity (1); apelin receptor activity (1); calcitonin family receptor activity (2)
Aspect: molecular function
Evidence codes: IBA biological aspect of ancestor; IEA electronic annotation; ISS sequence or structural similarity

Genes annotated directly (1):
- aplnr (apelin receptor): enables, ISS

Genes annotated directly: enables, IEA (4):
brs3 gcgr glp1r grpr

Genes annotated directly: enables, IBA (19):
- adcyap1r1 (adenylate cyclase activating polypeptide 1 (pituitary) receptor type I)
- crhr1 (corticotropin releasing hormone receptor 1, gene 1)
- crhr1.2 (corticotropin releasing hormone receptor 1, gene 2)
- fshr (follicle stimulating hormone receptor)
- gipr (gastric inhibitory polypeptide receptor)
- gpr37 (G protein-coupled receptor 37 (endothelin receptor type B-like))
- gpr37l1 (G protein-coupled receptor 37 like 1)
- lhcgr (luteinizing hormone/choriogonadotropin receptor)
- LOC100487239 (glucagon receptor)
- LOC100494508 (relaxin receptor 2)
- ltb4r2 (leukotriene B4 receptor 2)
- mlnr (motilin receptor)
- pth1r (parathyroid hormone 1 receptor)
- pth2r (parathyroid hormone 2 receptor)
- rxfp1 (relaxin family peptide receptor 1)
- rxfp2 (relaxin family peptide receptor 2)
- sctr (secretin receptor)
- tshr (thyroid stimulating hormone receptor)
- vipr1 (vasoactive intestinal peptide receptor 1)

Further genes annotated to more specific terms (94):
- agtr1 (angiotensin II receptor type 1)
- agtr2 (angiotensin II receptor type 2)
- avpr1a (arginine vasopressin receptor 1A)
- avpr1b (arginine vasopressin receptor 1B)
- avpr2 (arginine vasopressin receptor 2)
- avpr2c (arginine vasopressin receptor 2C)
- bdkrb2 (bradykinin receptor B2)
- calcr (calcitonin receptor)
- calcrl (calcitonin receptor like receptor)
- cckar (cholecystokinin A receptor)
- cckbr (CCKBR cholecystokinin B receptor)
- ednra (endothelin receptor type A)
- ednrb (endothelin receptor type B)
- ednrb2 (endothelin receptor B subtype 2)
- f2r (coagulation factor 2 (thrombin) receptor)
- f2rl1 (F2R like trypsin receptor 1)
- f2rl2 (coagulation factor II (thrombin) receptor-like 2)
- f2rl3 (F2R like thrombin or trypsin receptor 3)
- fpr3 (formyl peptide receptor 3)
- galr1 (galanin receptor 1)
- glp2r (glucagon-like peptide 2 receptor)
- gper1 (G protein-coupled estrogen receptor 1)
- gpr139 (G protein-coupled receptor 139)
- gpr143 (G protein-coupled receptor 143)
- gpr143l (G protein-coupled receptor 143 like)
- gpr83 (G protein-coupled receptor 83)
- gpr83.2 (G protein-coupled receptor 83 gene 2)
- gpr84 (G protein-coupled receptor 84)
- hcrtr2 (hypocretin (orexin) receptor 2)
- kiss1r (KISS1 receptor)
- kissr2 (G protein-coupled receptor 54)
- LOC100144286
- LOC100488660 (P2Y purinoceptor 1)
- LOC100489149 (chemokine-like receptor 1)
- LOC100489992 (probable G-protein coupled receptor 83)
- LOC100490494 (N-formyl peptide receptor 2)
- LOC100490589 (G-protein coupled receptor 35)
- LOC100491170 (C3a anaphylatoxin chemotactic receptor)
- LOC100491504 (chemokine-like receptor 1)
- LOC100491715 (P2Y purinoceptor 1)
- LOC100491885 (P2Y purinoceptor 1)
- LOC100492943 (proteinase-activated receptor 3)
- LOC100498032 (somatostatin receptor type 2)
- LOC101732071 (N-formyl peptide receptor 2)
- LOC101733812 (type-1 angiotensin II receptor)
- LOC108648060 (chemokine-like receptor 1)
- LOC108648117 (N-formyl peptide receptor 2)
- LOC116412268 (C3a anaphylatoxin chemotactic receptor-like)
- LOC116412269 (N-formyl peptide receptor 2-like)
- LOC116412382 (C3a anaphylatoxin chemotactic receptor-like)
- LOC116412385 (chemokine-like receptor 1)
- mc1r (melanocortin 1 receptor)
- mc2r (melanocortin 2 receptor)
- mc3r (melanocortin 3 receptor)
- mc4r (melanocortin 4 receptor)
- mc5r (melanocortin 5 receptor)
- nmur1 (neuromedin U receptor 1)
- nmur2 (neuromedin U receptor 2)
- npbwr1 (neuropeptides B/W receptor 1)
- npbwr2 (neuropeptides B/W receptor 2)
- npffr1 (neuropeptide FF receptor 1, gene 1)
- npffr2 (neuropeptide FF receptor 2)
- npsr1 (neuropeptide S receptor 1)
- npy1r (neuropeptide Y receptor Y1)
- npy2r (neuropeptide Y receptor Y2)
- npy2rl (neuropeptide Y receptor Y2 like)
- npy4r (neuropeptide Y receptor Y4)
- npy5r (neuropeptide Y receptor Y5)
- ntsr1 (neurotensin receptor 1 (high affinity))
- ntsr2 (neurotensin receptor 2)
- oprd1 (opioid receptor delta 1)
- oprk1 (opioid receptor kappa 1)
- oprl1 (opiate receptor-like 1)
- oprm1 (opioid receptor, mu 1)
- oxtr (oxytocin receptor)
- prlhr (prolactin releasing hormone receptor)
- prokr1 (prokineticin receptor 1)
- prokr1l (prokineticin receptor 1 like)
- qrfpr (pyroglutamylated RFamide peptide receptor)
- qrfprl2 (pyroglutamylated RFamide peptide receptor-like 2)
- sstr1 (somatostatin receptor 1)
- sstr2 (somatostatin receptor 2)
- sstr3 (somatostatin receptor 3)
- sstr4 (somatostatin receptor 4)
- sstr5 (somatostatin receptor 5)
- tacr1 (tachykinin receptor 1)
- tacr3 (tachykinin receptor 3)
- uts2r (urotensin 2 receptor)
- uts2rl (urotensin 2 receptor-like)
- uts2rl2 (urotensin-2 receptor-like 2)
- uts2rl3 (urotensin-2 receptor-like 3)
- XB982628 (provisional ortholog of prolactin releasing hormone receptor)
- XB994602 (provisional ortholog of prolactin releasing hormone receptor)
- XB996286 (provisional ortholog of neuropeptide Y receptor Y4)
